# tissues, cell types and enzyme sources

Organism: Homo sapiens
Source: Harmonizome dataset TISSUES Text-mining Tissue Protein Expression Evidence Scores
Set type: tissue
Association: protein-tissue associations from automated text-mining of biomedical literature
Measurement: association by text-mining

A structured controlled vocabulary for the source of an enzyme. It comprises terms of tissues, cell lines, cell types and cell cultures from uni- and multicellular organisms. (BRENDA Tissue and Enzyme Source Ontology, BTO_0000000)

Genes (1652):
INS, CD4, ALB, TNF, TP53, SOD2, ALPP, CRP, ALPL, ALPG, POMC, AKT1, IGF1, DNAH8, CAT, IL1B, CD79A, REN, ACE, IL6, TGFB1, FN1, CASP3, PTH, GCG,
F2, ESR1, CD34, DECR1, LEP, IL2, MGAM, SST, GPX1, FOS, TAC1, GPX4, GPX5, ICAM1, GNRH1, F3, ERBB2, CALCA, GOT2, JUN, TF, KNG1, EGFR, ACHE, APOE,
NGF, CSN1S1, MMP9, HRAS, CALM1, BAX, CALM2, CALM3, APOB, PTGS2, PLAT, PLG, KLK3, NPPA, VWF, GOT1, FTH1, SERPINC1, GSTA1, CSF2, FTL, LYZ, VEGFA, ACP3, GSTA2,
GSTA4, GSTA3, SRC, MMP2, MPO, NOS3, FGF2, NPS, PRL, F8, TH, NOTCH1, BCHE, BDNF, PCNA, PPARG, BGLAP, CCND1, PGR, NPY, AR, HLA-B, MTOR, CCL2, AFP,
CDH1, SMUG1, CCK, GAST, KRAS, CD44, TLR4, STAT3, TRH, IFNA1, HSPA4, CRH, CXCL8, FOXP3, CDKN2A, AVP, EDN1, INSR, HBA2, IL10, HLA-A, ANXA5, GLB1, PLA2G1B, TG,
NR3C1, IL1A, HLA-C, G6PD, TSPO, IL4, GSR, GUSB, ITGAM, HBA1, APOA1, VCAM1, NCAM1, GGT1, ATP4A, ATP12A, CD40, DNTT, ITGA2B, LPA, LPL, ADCY2, B2M, TIMP1, NRAS,
CD19, SELP, MB, CYP2B6, FGF1, MBP, GHRL, PARP1, GAPDH, ENO2, SERPINE1, CD86, PPIG, BCL2L1, FASLG, CREB1, PTEN, BRCA1, MMP1, BMP2, ABCB1, VIP, CD40LG, ELANE, TTR,
PKM, TLR2, CCR5, TFRC, HMOX1, CHAT, THY1, SHBG, CASP8, PYGM, CD68, PYGL, PYGB, SPP1, JAK2, ITGA2, TNNT2, HPR, SELE, ACTG1, LTF, IGFBP3, CDKN1A, NPR1, SYP,
GFAP, MAPT, HP, MTHFR, ADA, CYP3A4, GUCY2C, GJA1, RHO, PPARA, CFTR, F5, COG2, PKLR, IL2RA, HK1, LDLR, CD5, F7, ACTB, ODC1, MAPK8, CYP1A1, PGF, HIF1A,
NTS, CP, CXCL12, RAC1, NFKBIA, CD38, RAC3, IL3, CYP2E1, CD80, RNASEH2A, PLAU, HTR1A, TNFRSF1B, PRF1, CNR1, GRP, H3-3B, H3-3A, DMD, TYR, CASP9, CTLA4, ACAN, H3-7,
APP, PRNP, CTSB, SHH, IRS1, CYP1A2, MMP3, PDYN, GHRH, CTSD, OPRM1, FLT1, NT5E, CYP2D6, PTPN11, SCARB1, CXCL10, PROS1, STAT1, TPM1, HSP90AA1, EDNRA, LCK, CDK2, CYP2D7,
TNFRSF1A, BIRC5, BCR, RET, VDR, TRPV1, GAD2, C5AR1, CHRNA4, PFKM, CCL3, PPY, ESR2, PPBP, CHGA, BCL2, NF1, B3GAT1, SLC6A4, LAP3, TNFSF10, PF4, COMT, TNNI3, ATM,
HSPD1, TXN, CDK4, AKR1B1, PDGFB, EPO, BRCA2, IGF2, HDAC9, CD69, RUNX2, F9, GDNF, NES, GLUL, PIK3C2A, DPP4, HMGCR, MLH1, TIMP2, AHR, TNFRSF11B, GAL, CS, SMAD2,
CD36, THBD, SEBOX, PVALB, MYOD1, MAPK14, MDM2, DRD2, THPO, CALB1, IFNB1, RB1, BMP4, CDC42, CST3, DBH, SLC2A1, MAPK3, WT1, CARD17P, IL1RN, MYD88, FLT3, KDR, MDH1,
SERPINF2, CCN2, PROM1, ZHX2, ERVW-1, NOS2, CAV1, CR1, MME, MUC1, AGT, FASN, MDH2, SELL, TLR9, MAP2, MMP13, SRY, PTHLH, SCARB2, IDH2, TNC, CTSS, VCL, UGT1A1,
MAOA, LOX, CYP2C19, TERT, PCLAF, GSTM1, MET, CYP2C9, DHFR, HTR3A, MUC5B, TJP1, RYR1, IGF1R, HBE1, IGFBP1, SULT2A1, CBS, SIRT1, GZMB, RETN, MNX1, MAOB, EGR1, MMD,
HSD3B1, FUT4, PTGDS, MYLK, HLA-DRB1, SYK, CDH2, NANOG, LEPR, ADM, GCK, REL, PRTN3, TAT, MSH2, GSTP1, RNASE3, TACR1, ITGAL, COL1A2, NGFR, MLX, PTPRD, TOP1, DNMT3B,
PTPN12, ITGB3, CA2, SOX9, KRT7, CSF3, GH1, ABCG2, DLL1, MYC, ALK, GGT2P, CETP, GRIN2B, PON1, TYMS, PER1, PYY, MYOG, F2R, PTGS1, CABIN1, PTCH1, PTPN3, SMAD3,
HMGB1, GLS2, CYB5A, IL5, CALB2, PRKN, TRAC, CD33, TGFB2, MGP, IFNA2, FGFR1, EIF2AK3, NR3C2, HNF4A, F12, FGFR2, GRB2, TNFSF13B, PER2, OCLN, ABCA1, FYN, HCRT, PTPA,
ITGA4, SREBF1, ADRB2, RPS6KB1, LCAT, CD59, ANK1, CCR7, CDK1, TLR3, DCN, HAMP, TPO, SOX2, PLN, AMH, LCT, IGHV3-30, DNM2, CCR2, NTF3, CDKN1B, UGT1A9, SMAD4, HBB,
CD27, BCL2L11, SOCS3, CTSC, MBTPS1, BMP7, UCP1, TRIM37, TFPI, CD276, HFE, GRIA1, C3, POR, ZNF135, NPPB, G6PC1, CCNB1, BCL6, S100B, CORT, PRRC2A, KRT20, LGALS1, HPGDS,
LGALS3, CD7, UGT1A4, H2AX, MMP14, ASRGL1, MMP7, LCN2, GHR, UGT1A5, IAPP, PDE5A, KITLG, CCL5, HPRT1, GSK3B, MMP8, NFAT5, ADCYAP1, UGT1A7, IL18, FGF7, UGT1A8, GIP, TPH1,
PIGA, UGT1A10, CXCR3, CXCL9, CAMP, XIAP, EDA, GPI, AQP4, CXCL1, TAP1, CTSL, TTN, LGALS4, PENK, PDPN, THBS1, GSTM2, UCP2, IL17A, SERPINB1, PXN, CAST, H2AC18, H2AC19,
MYH6, H2AC20, APOA2, VEGFC, MIF, CASR, APOC3, LPO, TGFBR2, DNMT1, ALOX5, MSH6, CALR, MYB, STAT6, GSN, APOLD1, CXCR4, MSTN, CD55, PTPRC, GSTT1, HRH2, GSTT4, CD83,
TUBA1A, NELFCD, LYN, IVL, GBA1, ATP11A, PSEN1, HMGA2, RHD, CMA1, DDC, TLR7, COL18A1, SPARC, MLN, GATA3, CSH2, SERPINA6, EZR, CYP7A1, LIPE, PAX2, SERPINA1, LDHA, CDK5,
RBFOX3, SCD, FOXO1, GLS, CCL13, SLC35A2, MUC2, SAA1, MOG, CTNNB1, CTSG, GATA4, COX5A, UGT1A3, IDO1, RELA, CD22, MEN1, MAP4, LMNA, MCM8, AGTR1, CTRL, TBX21, IFNG,
ANPEP, NOG, PDGFRA, TGFB3, KLKB1, BACE1, ALAD, CNTF, CDH5, GRIN2A, IDH1, FBXL20, CSH1, TBX1, GRM5, F10, COL1A1, DICER1, FGF23, CARTPT, FLNA, FOXM1, CD63, IL7R, PTGIR,
ACKR1, UGT1A6, AGER, FBLL1, GABBR1, NQO1, HBG2, TSHR, ERBB3, LTA, KRT19, NKX2-1, EPOR, CXCR2, RARS1, PTGER4, IGFBP2, ADAMTS13, CCL4, BECN1, TSKU, KCNJ11, FST, PGK1, KRT8,
KLF4, KRT5, ANGPT1, GNA11, PNMT, KLRK1, ABO, PAX6, CFH, NFE2L2, PDE4A, HBEGF, HTT, PLEK, GRM1, NF2, ABL1, LAMP1, SERPINH1, MKI67, RAG2, EIF4EBP1, ST8SIA2, FGFR3, MRAP,
MAG, AAAS, HDAC1, GNA15, PPP1R12A, CBL, ADORA1, IRS2, TNFSF11, NR1H4, RAD51, RDH11, MTR, SCN10A, GLI1, PNP, BTK, SLC2A2, ABCC8, IVD, CD1D, RUNX1, CYP2A6, PIK3CA, SERPINA4,
IRF6, AQP2, KRT14, ABCC3, CDX2, CTSK, NOD2, CD9, FURIN, MLANA, DDIT3, DAG1, KRT18, DCX, FGD1, NAMPT, PC, VASP, CA4, ACO2, CALD1, SCN2A, HLA-E, HSPA8, BGN,
FLG, TYMP, RPS6, PAH, APOH, AHSG, SP1, LGALS7, S100A9, FBP1, IRF1, MPIG6B, GYPE, PLCG1, KCNMA1, MECP2, LRP5, CYP1B1, SMAD7, OXTR, SMPD1, HSD11B2, HLA-G, ANXA2, KMT2A,
STAR, SRF, AIFM1, LALBA, CYGB, CYP11B2, TIMP3, HBD, SAG, ETV3, RHCE, MPL, CRHR1, H4C13, H4C16, RAC2, SLC1A2, HNF1A, RARA, P2RX7, HDC, H4C14, H4C3, H4C2, H4C1,
H4C6, H4C5, H4C4, H4C12, H4C11, H4C9, H4C8, H4C15, NR1I2, FBN1, EIF4E, CD58, HRH1, FSHR, ADRB1, NME2, RAG1, ATIC, KLF10, TSC2, CAMK2G, GC, CD46, CCR3, PNOC,
FOLH1, TYRO3, PTPN1, CSF1R, HAND2, AOC3, UCP3, SERPINA7, MECOM, DES, IL13, ACE2, KCNQ1, SYN1, GNAS, ANGPT2, WNT3A, CCKAR, PGRMC1, NPM1, PSMC6, PRKDC, CSN3, OTC, IBSP,
NOX4, PFN1, CLEC2B, CCKBR, CD6, VCAN, ETS1, ERBB4, TES, GAP43, ALDH2, NEUROD1, GAD1, SDF4, LARS1, CLEC10A, TPI1, AMELX, NPPC, PI3, NPHS1, PFN2, EPB41, COL2A1, NRG1,
EDN3, ABCC2, MMP12, JAK1, ANXA1, STX1A, MIR21, FOXP2, CDSN, MMUT, PAX3, BSG, CCND2, PLA2G2A, SCN8A, AMD1, ARSH, MC4R, PDGFRB, SLC8A1, SDC2, VIM, IL7, PLA2G4A, FMR1,
HGF, ADSL, FBL, FCGR1A, ADAMTS2, XBP1, EIF2S1, AMELY, PPT1, SERPINB6, PNLIP, ALLC, SP7, CSN2, PTGES, MX1, CBLIF, EEF2, CADM1, CYP21A2, GYPC, RASSF1, CLEC3A, SMARCA2, CD24,
OAT, VAV1, CA1, CD163, CLDN7, EDNRB, NTF4, PIDD1, GAA, FRY, GDF5, AICDA, TKT, ACR, PCK1, DCT, SLC4A1, STK11, HAND1, CLDN1, MITF, DKK1, GFER, FUS, JAG1,
TDO2, SCGB1A1, RYR2, PMEL, PRDX5, SLC18A2, GJB6, ADRA1D, ASPSCR1, HSD17B6, ATN1, SORD, ERAS, CCR1, ITGB2, SMARCA4, ELN, FABP3, CRYAB, CDK6, SPTA1, MYF5, CCL20, CRYZ, PFN4,
AGRP, MSN, SELPLG, NOTCH4, NDUFAB1, DIABLO, ESAM, FADD, PCK2, CASQ2, CD209, LATS1, SDC1, SMN2, EZH2, HPX, GSS, FBXO17, AIRE, EPHX1, CHEK1, FUT2, APAF1, RNASE1, XDH,
NSF, GJB2, F2RL1, SUMF2, SP6, MYCN, TRAF6, LAX1, FGF4, SARS1, MGAT4C, EPGN, AQP1, CASQ1, PAX5, DPYD, ENO1, AGO2, CTSA, SUCLG2, FAAH, IL15, CREBBP, CCL17, SLC5A5,
COMP, MRC1, TCF3, FGF8, FHIT, P4HB, TRPA1, HSF1, EEF1A1, PAPPA, FABP4, CPB1, ERCC2, TRPC6, CYCS, MAPK9, TGM1, LBR, NR0B1, KAT5, PTER, OGDH, GNAQ, ADAM17, HEXA,
P2RY2, EWSR1, TGFBR1, RELN, PMP22, PKD1, HAS1, EPX, HSD11B1, LDHB, MATK, TBP, IRF3, IGF2R, ERCC1, HLA-DMA, SLCO1B1, CA9, MIB1, TLR5, CYP2C8, CYBA, ARSA, APRT, SELENOS,
FSCN1, MCAM, ANG, OLR1, AIF1, JAK3, ATP2A2, ELP1, ITGA5, FOSB, CPB2, STX2, PLA2G7, XRCC1, GCH1, ZKSCAN7, HSP90B1, SLC1A3, S100A8, BMI1, GATA2, CCND3, MAPK1, AREG, MARCHF7,
CA3, SLC6A2, ICAM3, GHSR, PCSK9, LIG3, SLC17A5, SLC6A7, ILK, PTS, DLK1, CFD, NFATC1, TNS1, PER3, NRP1, PSENEN, DPT, IGFBP5, HPSE, CXCR1, UCN, CHRFAM7A, CFP, IHH,
PLIN1, SERPIND1, SPTB, TEF, ITGB1, ID1, NFIX, LY96, MYEF2, DNMT3A, TGM2, SFTPB, RALA, NFIC, CANX, ADRB3, RPIA, MMP10, CX3CR1, LYVE1, AMY2A, ADK, XRCC6, GADD45A, PHB2,
GLA, RIGI, CLU, LDHC, ATF4, BIRC3, FECH, DSPP, TLR1, CDKN1C, NCOA1, ISL1, ABCB4, COLQ, CKM, ACLY, SCN3A, PRLR, FLNC, SLC25A16, CDIPT, HDAC2, FBXO32, KIT, IL11,
KLK1, FTO, SLC6A1, APEH, LRP2, CAV3, MICA, OGT, WNT5A, RBP4, DNASE1, TAGLN, NOS1, IL6R, SFTPD, GP6, TFAM, KL, NME1-NME2, PPIA, CACNA1S, ATF3, EPHX2, CCL21, SCN5A,
SPG7, RDX, AMBP, COL6A1, EPCAM, GLP1R, AKT2, CD81, ABCC1, SREBF2, FDX1, NOTCH3, YY1, IARS1, SOST, LRSAM1, PRODH, RPS19, CCR6, NR1I3, GRN, SMN1, RICTOR, HSPA1A, HSD17B1P1,
MGAT5, GCLC, RBPJ, TRPC3, FCGR2A, NOX1, XPA, NMU, LAMB2, NR5A1, NLRP3, DCXR, MS4A2, TACR2, GPANK1, OGG1, MAF, SGK1, UBE2K, NEFH, WDFY2, SMO, STAT4, BPI, C1S,
HLA-DQA1, CXCL2, AVPR2, CNOT2, PLK1, MTTP, GJB1, KLRD1, TBXAS1, QDPR, PTN, GRM2, CREM, PAX7, MSX1, MUSK, SERPING1, MYH11, TBXA2R, CHRM3, C4A, MC1R, FADS2, LUM, INA,
PNMA2, SEMA3A, PRKAR1A, SOCS2, S100A4, AOX1, KEAP1, KLRC1, ADORA2A, CLOCK, DSP, FGF10, PPARD, ATP7A, THRB, YME1L1, BMP6, TPMT, MGMT, MARS1, CSF1, AANAT, MAEA, CDA, DSG1,
CYP19A1, MPZ, GPX3, JUND, GLO1, GOLPH3, HMBS, APC, PAX8, LEF1, DRD4, WNT1, RUNX3, UTS2, EFS, BMPR2, ATG5, IKBKB, SLC18A3, CEL, SFTPC, SRSF1, TSLP, DSG3, PTMS,
CSK, CYP27B1, CFB, POLI, B3GAT2, RPE65, CCL11, SCN4A, ASCL1, PRSS21, ABCB11, ZP3, MEFV, PLTP, MSX2, PPARGC1A, TP63, CD52, MARCKS, FDPS, INHA, CCL22, ELAVL1, GPC3, BCS1L,
SHMT1, DAO, HNMT, TRPV4, KCNJ2, ADO, SLC5A7, CCNA2, RBP3, MDK, MMP11, PDLIM7, SLPI, UNG, TRPC7, RNASE2, PAK1, KCNA5, CTTN, FPR1, PAPSS1, NDUFA5, GYPA, FKBP1A, STAT5A,
LORICRIN, NUCLEOLIN, CD47, FOSL1, ABAT, CAPN2, AQP3, IFI30, LDB3, TRPC1, CXCL13, RASA1, CD48, STIM1, USF1, RAP2B, PNPLA2, PLP1, KIR2DL1, ALAS1, UBE2H, THRA, SAR1A, CRK, RAB1B,
ARF3, NID1, HK2, HNRNPC, TGFBI, SULT1A1, PRSS1, XPC, ACTA1, NDUFB11, JUP, ID2, TICAM2, ARHGEF1, DAXX, MEF2C, HLA-DQB3, HOXA9, LIG4, CASP7, SLC17A7, NDUFS4, ASS1, CTCF, KCNA1,
ITGAE, HLA-DRB4, MBL2, LIPC, STAT5B, PREP, OSM, KAT2B, HTR2C, SSTR2, ABCC4, PTAFR, TIA1, NLE1, CD2, NAAA, CCL19, CISH, KLHL27, STS, LBP, CD1C, ITPR1, EPHA4, HMGA1,
NOTCH2NLA, ADIPOR1, CSNK2B, CYLD, SLC17A6, FES, SKP2, APCS, UROD, GDF15, NOTCH2, ATXN3, LHCGR, MUC4, ABCG1, ZEB1, CHKA, FGF21, RXRA, COL7A1, ADAM10, TYK2, NEFM, DCK, NTN1,
L1CAM, MFGE8, BANF1, SLC10A1, HSF4, CD247, GP1BA, GPER1, ARRB1, SERPINA5, ARG1, PMS2, GNRHR, M6PR, TARDBP, SCX, SDHB, CXCL5, ALPI, DRD3, ATP2C1, KLRB1, MIXL1, FOXA2, BBS2,
A1BG, HNF1B, ACKR5, RAF1, IFNL3, TNFRSF18, FADS1, UBE2S, UMOD, PDSS1, SPHK1, SIRPA, NFIA, SOS1, EEF1A1P6, TREH, SKP1, TCHH, PSEN2, CEBPD, IKBKG, DUOX2, TARBP2, CPA6, NFIB,
FKBP4, AURKB, CHRM2, OTX2, CALCR, PRSS3, AXIN1, UGT2B7, LRRK2, SOD3, DUOX1, ATF6, FOXL2, CAMK2B, SFRP1, ADAMTS4, CTH, MAP1B, CXCR5, VCP, IRF4, PSMA7, NPC1, CST4, TRAF3,
ARPP21, HNRNPDL, CDC25C, OLIG2, S1PR1, RELB, CLDN5, ENGASE, RTN4, CD79B, CARS1, HTRA1, CEBPB, PTGDR, TRPM8, ATR, KIR2DL3, SCP2, PHB1, BIRC2, RTN4R, MN1, PPAN, HLA-DRB5, GZMA,
ERN1, PLA2G10, SYT1, AXL, IRF7, PGD, NDUFS7, SOX10, CYP20A1, SI, GRIA2, MANBA, CENPV, FER, WAS, WAPL, CIITA, TPT1, CASP2, TXNRD2, AQP5, TMPRSS15, CDAN1, DYRK1A, POU2F3,
NBPF10, YBX1, PGM1, HAS2, PITX1, PKN1, ADH1B, H2BC7, H2BC4, SDHD, GRIA4, PPA1, COL17A1, WARS1, BTC, P2RX3, DAND5, DHDH, CYP11B1, MAP2K1, CRY1, DCLK3, HADHA, PLIN2, BCKDHA,
LDHAL6A, FBN2
